# X-linked ichthyosis

Organism: Mus musculus
Source: Alliance of Genome Resources disease annotations
Evidence codes: IEA electronic annotation; TAS traceable author statement

An ichthyosis that is characterized by a build-up of scales on the skin, typically on the back of the neck and trunk resulting from skin cells that do not properly separate from the outermost surface of the skin, and has material basis in X-linked recessive mutation or deletion of the STS gene on chromosome Xp22.

Associated genes (1):
- Sts (steroid sulfatase): implicated via orthology, IEA based on STS (Hsa)

Shown not to apply (1):
- Foxp3 (forkhead box P3): not implicated, TAS (Foxp3<sf>); TAS (Foxp3<sf>) PMID:2053595

Identifier: DOID:1700
Synonyms: sex-linked ichthyosis; SSDD; Steroid Sulfatase Deficiency; STS deficiency; STS-RELATED CONDITION; STS-RELATED DISORDERS
Parent terms: is a X-linked recessive disease; is a ichthyosis; is a steroid inherited metabolic disorder; is a Genetic Skin Diseases
